Organism: Homo sapiens
Source: Harmonizome
Sets of proteins targeted by drugs by manual literature curation

Cyclohexane: PRSS1
  An alicyclic hydrocarbon comprising a ring of six carbon atoms; the cyclic form of hexane, used as a raw material in the manufacture of nylon. (Chemical Entities of Biological Interest Ontology, CHEBI_29005)
ZK-805623: PRSS1
Dimetindene: CHRM2, HRH1
Beraprost: PTGIR
Pefloxacin: CYP1A2, TOP2A
Obinutuzumab: MS4A1
D-Cysteine: CPA1
  An optically active form of cysteine having D-configuration. (Chemical Entities of Biological Interest Ontology, CHEBI_16375)
2-(1,3-thiazol-4-yl)-1H-benzimidazole-5-sulfonamide: CA2
Mito-4509: APP
Tadalafil: PDE11A, PDE5A
AL5927: CA2
Cyclacillin: SLC15A1, SLC15A2, SLC22A5
HGS-TR2J: TNFRSF10B
Aprepitant: CYP1A2, CYP2C19, CYP2C9, CYP3A5, CYP3A7, TACR1
Matuzumab: EGFR
N-[4-(benzyloxy)phenyl]glycinamide: LTA4H
Treprostinil: CYP2C9, P2RY12, PPARD, PTGIR
Calcidiol: CYP24A1, CYP27B1, VDR
  A hydroxycalciol that is calciol in which the hydrogen at position 25 has been replaced by a hydroxy group. A prehormone resulting from the oxidation of calciol in the liver, it is further hydroxylated in the kidney to give calcitriol, the active form of vitamin D3. (Chemical Entities of Biological Interest Ontology, CHEBI_17933)
6-FLUORO-2-(2-HYDROXY-3-ISOBUTOXY-PHENYL)-1H-BENZOIMIDAZOLE-5-CARBOXAMIDINE: PLAU
1,5-Bis(N-Benzyloxycarbonyl-L-Leucinyl)Carbohydrazide: CTSK
9-(4-Hydroxyphenyl)-2,7-Phenanthroline: MAPK10
L-Tryptophanamide: WARS1
  An amino acid amide that is the carboxamide of L-tryptophan. (Chemical Entities of Biological Interest Ontology, CHEBI_16533)
Phosphoenolpyruvate: ENO3, PCK1, SLCO2A1
  A monocarboxylic acid anion resuting from selective deprotonation of the carboxy group of phosphoenolpyruvic acid. (Chemical Entities of Biological Interest Ontology, CHEBI_18021)
Cefotaxime: SLC15A1, SLC15A2, SLC22A11, SLC22A6, SLC22A7, SLC22A8
  A cephalosporin compound having acetoxymethyl and [2-(2-amino-1,3-thiazol-4-yl)-2-(methoxyimino)acetyl]amino side groups. (Chemical Entities of Biological Interest Ontology, CHEBI_204928)
Isosorbide Mononitrate: GUCY1A2
  A glucitol derivative that has formula C6H9NO6. (Chemical Entities of Biological Interest Ontology, CHEBI_6062)
Alglucosidase alfa: M6PR
Calyculin A: PPP1CC
  A monoterpenoid that has formula C50H81N4O15P. (Chemical Entities of Biological Interest Ontology, CHEBI_41791)
Metaraminol: ADRA1A
XL184: KDR, KIT, MET, TEK
GSK-923295: CENPE

Collection: DrugBank Drug Targets
